# PMC10758458__F3

Organism: Homo sapiens
Source: Harmonizome dataset PFOCR Pathway Figure Associations 2024
Set type: pathway
Association: protein-pathway associations extracted from figures in published literature
Measurement: association by literature curation

Advances in the role of microRNAs associated with the PI3K/AKT signaling pathway in lung cancer (Pathway Figure Optical Character Recognition, )

Genes (8):
CELF2, FOXO1, ID3, PHLPP1, PHLPP2, PTEN, RAC1, TP53

Study: PMC10758458
Link: https://pfocr.wikipathways.org/figures/PMC10758458__F3.html
